# nucleoside diphosphate catabolic process

Organism: Homo sapiens
Source: Harmonizome dataset GO Biological Process Annotations 2023
Set type: biological process
Association: gene-biological process associations from curated gene annotations
Measurement: association by literature curation

The chemical reactions and pathways resulting in the breakdown of a nucleoside diphosphate, a compound consisting of a nucleobase linked to a deoxyribose or ribose sugar esterified with diphosphate on the sugar. (Gene Ontology, GO_0009134)

Genes (7):
- NUDT5 (nudix hydrolase 5)
- ENTPD5 (ectonucleoside triphosphate diphosphohydrolase 5)
- ENTPD1 (ectonucleoside triphosphate diphosphohydrolase 1)
- ENTPD8 (ectonucleoside triphosphate diphosphohydrolase 8)
- ENTPD6 (ectonucleoside triphosphate diphosphohydrolase 6)
- ENTPD3 (ectonucleoside triphosphate diphosphohydrolase 3)
- ENTPD2 (ectonucleoside triphosphate diphosphohydrolase 2)

Link: http://amigo.geneontology.org/amigo/term/GO_0009134
